exon
Homo sapiens, Harmonizome dataset GeneRIF Biological Term Annotations

An exon is a nucleic acid sequence that is represented in the mature form of an RNA molecule either after portions of a precursor RNA (introns) have been removed by cis-splicing or when two or more precursor RNA molecules have been ligated by trans-splicing. (Experimental Factor Ontology, EFO_0004423)

Set type: biological term
Association: gene-biological term associations from literature-supported statements describing functions of genes
Measurement: association by literature curation

Genes (1175):
NAIP AAAS REL SLC39A4 GJB1 PAX8 ABCG8 PML CA2 FSHR IL33 TUBB1 WFS1 PITX2 PROKR2 MB SLC12A6 POLR1G SLC16A2 SH2D1A LGALS1 NTF3 JAG1 MET POMC
CBS MAGED4B KMT2A PGBD3 GYPB PTPRC EGFR UCP3 HNRNPA1 SLC4A1 NEWENTRY TNFRSF11A PPARD LMNA CSF1R LDLR WRN ELF4 ACYP1 TAPBP GJA3 CYP21A2 LAMA2 CHIA CYBB
GSTT1 ESR2 LEP SRC MTHFR MBD3 TK2 PECAM1 AGPAT2 LTA CHRNE CES2 CDKN2A EPHX1 MPP1 CNTN2 AGT TG FECH CYP2S1 FBN2 CELF2 SEPTIN9 UMOD MECOM
WDR62 CXADR IL12A PLEC ADAMTS13 ABCA4 BRCA1 CRHR2 RYR2 PROM1 EIF2B2 CTSC NR4A2 F7 LCAT SRSF1 HBA1 GSTM1 ITLN1 TNFSF10 DISC1 PSIP1 SP110 ADARB1 INVS
CKAP4 VPS13A G6PD CATSPER1 SUMF1 CELF1 SCN1A KRT3 MEN1 CHRNA1 NCF2 POLH DSG4 EFNA1 KRT4 MAST2 CYP2C9 WT1 FRAS1 HPS6 TDH IGHMBP2 TRPS1 GCM2 GSTP1
MBD2 KCNN3 CHD7 PTPN11 CIITA CACNA1S MERTK ITGB3 ENOX2 AKT1 A2M YWHAE LOXL1 PKD2 ATF6 HBA2 MST1R SOD2 MAGT1 SRSF4 CFI COL2A1 MAOA NPHS2 FERMT1
RUNX2 AR PCA3 TRA2B ADCYAP1 FOXF1 MEFV HPRT1 TOR1A MMP9 APTX CD40 POU2F1 POU1F1 ASXL1 HFE SP2 KMT2E ALAS1 KIT GHRHR JAK2 TTPA AHSG PON1
COL6A2 TGM1 SRSF11 SPINK7 OGG1 AIRE CD24 SLC2A1 IL7 TP63 F2 ROR2 NAB1 RBM5 TPR CAT SLC14A1 ATP6V0A4 LEMD3 LDB3 ABCD1 SS18L1 HNRNPK HLA-G GNPTAB
CD8A EXTL3 DNASE1 TRAPPC2 DYNC1I1 IL13 SLC5A8 APC NPM1 IFNG EP300 MTMR2 IKBKG PLAA KLK12 SDHB SERPINA5 PER3 MAK WNK1 KDM5C SKI STAT1 CLN3 H3-3A
ITGA2B PRKN CD80 ASIP HSD11B2 MBL2 HLA-B TFAP2A DYSF COQ2 TRA2A THRB TNFRSF1A CDH23 SLC12A1 IGF1 SELENON SNCA CHST3 RS1 WNT10A ACTA2 SPAST TP53 GLDC
ZBTB33 LEO1 TBX3 CD209 MUC1 BBS1 BSND RARA CCR2 HMGCL PNPLA2 F3 PAK3 HOXA9 TGFBI MRLN PAH AP1S2 CCN1 SMAD3 GYPC CNR1 CDK4 GRK1 MAFB
TSPY1 CYP1A2 HLA-A MSTN CAV3 SLC40A1 COL4A5 NHS FGFR1 CD40LG KRIT1 SFTPA2 CRLF2 DDX5 EXT1 KRT5 SCN9A HLA-DQB1 HADHA SLC30A5 HNF4A MCFD2 CLCN5 HR GABBR1
MYL2 RHOBTB2 IGFBP7 COL9A2 KLK2 AP3B1 TPP1 FOXC2 DPYS BSCL2 LTF CERS2 TTBK2 CLCN1 TNF HIF1A PRPH2 IRF5 AGXT UBE3A TP53I3 NOS1 FLT3 MED12 ARSA
PGR IL1R1 PITX3 GLA MSX1 SLC23A2 VWF IRAK1 HMX3 DVL2 HLA-E ALPL CCND1 PCSK9 DLX6 SPTA1 HNRNPH1 CEL COL1A1 SGCA ZMPSTE24 TLR4 PAX2 LYZ LIPA
SOST FRK CACNA1C SLC4A11 GATA1 BCHE A4GALT CFTR CSF2RA RHO BDKRB2 VAV3 MPZ IGF1R SLC2A9 STOX1 IL17RA CUL7 GPI ALK PDGFRB PROS1 KLF6 SHBG DROSHA
ELP1 SURF1 BAG6 APOBEC3G WAS RAB27A VAMP7 ELOVL4 BMP2 GRIN1 ZNF268 MAGOH PRKAR1A HSF4 BAX FZD4 CD86 TP53BP2 CHRNA4 ATP7A GAA PLA2G7 DSP UPF1 GHR
POMT1 MAPT CTLA4 SGCE SLC6A2 HRH3 PNPO COL17A1 NBAS ZPBP2 USP9Y SLC18A3 NR4A3 DNMT3B CYP4V2 OAS1 NBN FADD LHB NSDHL BTD HMGA2 AZIN1 ATP8B1 BAAT
ETV6 RAI1 STX16 TTC8 F12 BFSP1 ARNT APOA2 IL10 MYCN ZAP70 SLC26A4 SRSF2 SRSF6 MRC1 FERMT3 INHA MAGEA11 CREBBP DEFB103B ITGA4 NOTCH1 CHAT ORMDL3 TPMT
SMARCB1 TP73 GNE PLP1 KISS1R PCDH15 MYBPC3 MUC4 FGA EYA1 ACTA1 UBR1 COL18A1 CDH3 DPYD ERCC1 DNMT3L FN3K HMGCS2 IKZF1 FBLN1 ARHGEF28 DAZL PDGFB LRP1
CRX XPA CPOX CDKN2B FBLN5 TENT5A OXCT1 CTH FXN POU2F2 KRAS LIPH HESX1 THADA KDR TAFAZZIN ATP6V1B1 NKX2-1 FBP1 KCNJ11 ATP11B FEN1 NQO1 TAF7L FOXP3
GCH1 AMACR ETFDH IFNA1 BDNF EIF2AK3 AVPR2 HNRNPA2B1 DAZAP1 CUL3 CTNNB1 FGFR2 F5 SCARB1 PLAU RET ADAMTS5 SRRM1 FGD1 SALL4 ATP5F1C BRAF MYOT NPPB KIR2DL4
F11 H2AB2 SPTBN2 MVK GRM3 CASR CDH1 KCNH2 SSX1 KCNQ3 CALR PKP3 COMP PAX9 SMAD4 MUTYH CEACAM1 PTH ELL2 GNRH2 IRF6 EPB41 HBB MECP2 COMT
FLNA ABCC2 TAT TTN DDX17 F10 MICA PTBP1 TOP1 TIAL1 PCBP3 DES IDS POMGNT1 PHACTR3 EDN1 CDC73 BTK MYOM1 EIF2B4 DHRS4 TWNK IL12RB1 NCSTN HGD
ICAM1 NSD1 EDA EPHX2 PRKCG ATP2A1 KLK3 CDKL5 GBE1 PQBP1 IL23R CHL1 FCER1A MYH9 DLD SMOC2 HAX1 EGF TNNT3 PAX6 RUNX1 STAT3 EPOR PRPF8 SFTPA1
LCK HMX1 PANK2 ASPA ABCB1 CHST14 IL7R TGFB1 MYO7A RP2 ZEB1 MGAM RSPO4 CP NLRP7 PMS2 NOTCH3 PRSS1 ABCG5 RB1 FLNC SLC22A1 COL7A1 LHCGR RBM4
ATM VAPB FHIT XRCC1 NOS2 MYO5A LEF1 EWSR1 CHM TOR1AIP1 WASF3 POLR2A AGTR1 HPS1 GH1 VIP WNT9B SP1 BRD4 UCP2 SAG CLU SMPX TSHB MYO15A
LY96 MPL GPR143 THRA ABCA1 UCHL1 MAML2 FANCA ADAM15 ALG8 CYLD SLC6A8 TMC1 NR1H4 ENG OFD1 TTC12 FLT4 CRYAA ATP1A2 CD33 TP53BP1 ACSL6 RCVRN ADAMTS4
ICA1 RYR1 ADAM33 IDH1 ALOX5 APOE ERCC6 MTM1 ESR1 MITF TYMP SRSF7 HBS1L CA6 FPGS PPOX MYLK BMPR1A SLC46A1 FRMD7 EPCAM ATR MICB CCN6 IGF2
WNK4 BHMT HSD3B1 BCL2A1 IL6ST SLC11A2 ALS2 PDGFRA PAX5 EN2 EDAR DLX5 SRSF5 NR3C1 TLL1 MYOC MEF2A DSPP ITGB1 ITGB4 CFL2 SOCS1 VDR JPH3 NR3C2
GSC CLOCK GCK ABCG2 DYRK1A HES1 NSD2 CHRNA7 GNMT CLCN7 SMN1 KIR3DL2 GLI3 AICDA YTHDC1 CYP26B1 SRD5A2 ZEB2 ALDH3A2 NQO2 PPARGC1B COL1A2 IL4R ATXN2 FAS
MBL1P BCR TP53INP2 SOX10 SSTR2 SLC22A12 RBFOX2 HGF IDO1 TPM3 L2HGDH OXR1 ODAM ELN GABRB3 FLCN CYP1A1 PARK7 SACS TGFBR2 SRSF3 PSEN2 CETP UBR5 F9
BCKDHA CYP11B2 NAT1 ZNF469 TLR2 DGUOK COLQ HNF1A ERCC2 ITGB2 CPSF1 PRNP TTR FH SMPD1 NLRP3 ATF1 SLC14A2 ARHGAP31 SLC5A2 AMBN DNAH11 STK25 B4GALNT2 CACNA1A
GPX1 NOS3 SACK1H SHANK3 RLBP1 MAP2K1 KRT12 HLA-DRB1 GNAQ PCBP2 MIR122 AMPD1 TARDBP RRN3 ALAS2 ERAP1 NUP98 IL6 CHGB KCNMA1 SLC26A5 PTCH1 TACR3 PSMB7 NR0B1
CIZ1 LIPC HOOK3 GAN ENAM MYO6 FAM20A ABO HNRNPC BMPR2 TSC2 TINF2 KEL CRYBB2 SERPING1 LYST UGT1A9 UGT1A1 PYM1 HOXD13 HMBS TRPM2 AGER CYP19A1 XK
PRPF31 DRD4 PHF6 FGG FCN2 BCL2L11 TECTA MLC1 CALCA G6PC2 ABL1 TIA1 PPARA STK24 STING1 CASP2 MAGOHB MMP20 CYP17A1 ATP7B DBI ALG6 APOA1 MSH2 RAG1
EPM2A DSCAM LAMP2 COL4A3 ATL1 CASP5 CYP2D6 SERPINF2 MLH1 AMELX LOX TCF7L2 CYP27B1 NOD2 XPC CYP27A1 GGCX PNKD ADIPOQ FGB TIMP3 SCNN1B CCDC88C NCAM1 HNRNPF
TCOF1 EDNRB PRKACA MAPRE3 EXT2 ITGA9 PAFAH1B2 CCL11 PLEK FANCG CXCL8 EGLN3 PMAIP1 CREB3L1 LPL SATB1 HCN4 TNFRSF13B KIF23 CYP1B1 GUCY2D SFTPB ABCC1 CD4 COL3A1
BRCA2 CHEK2 TLR3 LEPR FGFR3 FFAR4 NRAS CD36 NAGA EIF4A3 RETN GFAP MED15 GLB1 BBS2 CRTC1 MIR132 SCN5A PSMD9 CHMP2B SMAD2 SHOX SPG11 TENM4 RELN
JAK3 PRLR SYNGR1 UPF2 RSU1 TSC1 SLC6A3 APP PABPC1P2 NOS1AP FMR1 SLC6A4 SLCO1B3 SLC17A5 CTNS SMN2 FOXP2 TFCP2 PTPRD HSD17B2 NOD1 PSEN1 WNT7A OPRM1 PINK1
STK11 HPX RPGR DYRK1B NF2 BBS4 AGO2 CDK5RAP2 AQP4 TERT ACADVL INF2 LIG4 BIN1 ADAR DOCK8 CD79B CFH CTSK CPSF6 FTL GSTO1 CYP11B1 HEXB GJD2
ITPA NCOA1 ANKH SIL1 HMGA1 CR2 SFPQ RHD DKC1 ACSM1 NFKBIL1 INSR NDE1 KIR3DS1 ATP2A2 GSK3B RAD51 EIF2B5 FOXA2 TEK SERPINB7 HTT DNMT3A ING4 DDC
PTEN HJV HLA-C CRHR1 HNRNPU CNTNAP2 GRN FRZB AVP PJVK KRT14 RBMY1A1 KCNQ1 PTK6 MCL1 PLA2G4C ATP13A2 HAVCR1 CACNA1H PPARG PHEX CLEC4M UCMA CCM2 CRTAC1
SNRPB HNRNPL CD82 GLRA1 NDUFS7 CPB2 CFP TPM2 GNAS ARHGEF9 SH3BP2 CD44 GP1BA CR1 DDR1 DRD2 RBM20 INS SERPINA7 ATRX CD6 MID1 H19 TNFRSF1B PICALM
PTPRS MBNL2 SLURP1 SERPINF1 AGTR2 CASC3 FYN AIMP2 REST VCAN DTD1 CBL KCTD7 OTOF NEB RASA1 KCNJ1 HLA-DPB1 NRG1 YBX1 C5 CCR3 LCT ARMS2 OPA1
AXL MBNL1 REEP1 HCN2 OPN1LW RFT1 FLNB CTSD BACE1 PIK3CA DMD OCLN ECM1 STAT5A PKP2 SERPINC1 GADD45A ABCC8 COL6A3 OCRL SGCG IL1B CACNA1F VHL CYYR1
F8 U2AF2 DYNLT1 CWC22 CASP9 RP1 KRT9 RBM8A LHX3 CREB1 GABRA1 RHCE MYH7 TF APOB ERG NF1 NUTM1 DCLRE1C ANK2 PRDM9 RBFOX1 CNTFR MCOLN1 GALNS
SPTLC1 SF3B1 LRRK2 PKLR ARX SLC34A2 PHOX2B UBA1 FBN1 NPHS1 MACROD2 SOD1 FUS DYNC2H1 ELAVL1 SBDS SAA1 CREM CDK11B VEGFA PARP1 GJB2 CCR5 ERBB2 BCL2L1
